Organism: Arabidopsis thaliana
Source: Gene Ontology annotations
Aspect: molecular function
Evidence codes: IDA direct assay; IEA electronic annotation

Genes annotated directly (5):
- BGLU47: enables, IEA
- BGLU40 (beta glucosidase 40): enables, IEA
- BGLU46 (beta glucosidase 46): enables, IDA PMID:16814332; IEA
- BGLU45: enables, IDA PMID:16814332; IEA
- BGLU41 (beta glucosidase 41): enables, IEA

GO term: coniferin beta-glucosidase activity
Catalysis of the reaction: H2O + coniferin = D-glucose + coniferol.
Identifier: GO:0047782
Synonyms: coniferin b-glucosidase activity
Parent terms: is a beta-glucosidase activity
